Organism: Schizosaccharomyces pombe
Source: Gene Ontology annotations
Aspect: molecular function
Evidence codes: IBA biological aspect of ancestor

Genes annotated directly (1):
- pcy1 (cholinephosphate cytidylyltransferase): enables, IBA

GO term: phosphatidylcholine binding
Binding to a phosphatidylcholine, a glycophospholipid in which a phosphatidyl group is esterified to the hydroxyl group of choline.
Identifier: GO:0031210
Parent terms: is a phospholipid binding; is a cation binding; is a quaternary ammonium group binding
